Organism: Homo sapiens
Source: MSigDB 2026.2.Hs, Human Phenotype Ontology

Members (119):
ANKRD11, ANTXR1, ATP6V1B2, ATP9A, BBS2, BCOR, BHLHA9, BICRA, BLTP1, CACNA1C, CAMTA1, CCBE1, CDC45, CDH1, CDH11, CDH3, CEP55, CHSY1, CHUK, CILK1, CKAP2L, CPLANE1, CREBBP, CRNKL1, CTNND1,
DCHS1, DDX59, DEAF1, DHCR7, DSP, DYRK1A, EBF3, EFNB1, EP300, FAAP100, FANCF, FAT4, FEM1B, FGF16, FGF9, FGFR1, FGFR2, FIG4, FRAS1, FREM2, GABRA3, GJA1, GLI3, GPC3, GRIP1,
GTF3C3, H4C9, HOXD13, HYAL2, IQCE, IRF6, JUP, KAT6A, KCTD1, KIF7, LMBR1, LRP4, MAB21L2, MAP3K20, MAU2, MCTP2, MECP2, MEGF8, MEIS2, MYH3, MYH8, NECTIN1, NECTIN4, NEDD4L, NOG,
NSDHL, ORC1, PAX3, PIEZO2, PIK3CA, PORCN, PPP2R3C, PRKD1, PSMD12, PTDSS1, RBM10, RFX7, RNU5B-1, ROR2, RPL10, RTTN, SALL1, SC5D, SCARF2, SETBP1, SHH, SLC13A1, SLC39A8, SLC6A1, SLC6A11,
SMARCAD1, SMOC1, SOST, SVBP, TBC1D24, TBC1D32, TBX5, TM2D3, TMEM53, TMEM94, TOP2B, TP63, TRRAP, TWIST1, TWIST2, WDPCP, WDR19, XYLT1, ZRSR2

Gene set: HP_CUTANEOUS_SYNDACTYLY
Cutaneous syndactyly. A soft tissue continuity in the A/P axis between two digits that extends distally to at least the level of the proximal interphalangeal joints, or a soft tissue continuity in the A/P axis between two digits that lies significantly distal to the flexion crease that overlies the metacarpophalangeal or metatarsophalangeal joint of the adjacent digits. [https://orcid.org/0000-0002-0736-9199]
Exact source: HP:0012725
